D1 dopamine receptor binding
Danio rerio, Gene Ontology annotations

Binding to a D1 dopamine receptor.

Identifier: GO:0031748
Synonyms: D1A dopamine receptor binding
Parent terms: is a dopamine receptor binding
Aspect: molecular function
Evidence codes: IBA biological aspect of ancestor; IEA electronic annotation

Genes annotated directly (2):
- vps35 (VPS35 retromer complex component): enables, IEA
- arrb2a (arrestin, beta 2a): enables, IBA
